Organism: Homo sapiens
Source: TFLink, small- and large-scale evidence (part 2 of 4)

Targets, continued:
NPHP4, RBM20, TRIM24, CIZ1, CD9, ZNF554, GRB7, TRAPPC13, BOLA1, NUP88, DUSP8, ATP7B, PPME1, CENPBD1P, SLC25A44, RBM14, ZZZ3, ELOC, ATP10D, PLEKHA3, COPG1, RAMP2, CCDC77, PRSS35, MYBPHL,
NEURL2, NECAB2, CLPX, COL4A5, RPP21, SLC30A4, CRIP2, PHPT1, ZNF569, SHROOM3, PIBF1, PTGES3, TRAF7, ATP4A, ZNF445, CINP, RPS3A, KDSR, PAAF1, CHCHD7, PAK3, HSPA13, BRD7, NUDT4B, OBSCN,
CAPN15, TRIM52, CEP43, EIF1B, MRPL54, CTSB, ZBTB22, MOCS1, ERN2, NUCLEOLIN, STRAP, DENND5A, CNOT8, LMO2, RRP8, TMEM256-PLSCR3, METTL9, RPL8, TADA3, SLC12A9, AQP4, DHX9, NFYC, EYA1, PTGES2,
ZNF724, MTCL1, FKBP4, NUP54, GMIP, CLDN12, PLXDC1, ZNF460, TBC1D31, CASP2, KCNH8, COL4A3, RECQL, CDK5, ARF3, PPP1R14B, PRAME, VPS13B, ARMC3, WDR45B, ADAM15, KIN, KREMEN1, NEK3, CRACR2A,
TOP3B, ANO7, STIMATE, AASDHPPT, BRINP3, CATSPERD, CHIA, GSTM4, ZNF664, FAM107B, HYLS1, EIF2B3, NADK2, FILIP1L, GATA5, TRIM27, NFKBIA, DPY19L1, HMGCR, SLC4A11, MPV17L, SULT4A1, PCIF1, ZNF438, ITIH4,
CFLAR, SLAIN1, TRIQK, METTL17, UBE2F-SCLY, MED20, HDGFL2, FUT3, ZNF32, NLK, CIAPIN1, ZFP91, DCAF4, RFX5, USP9X, NT5E, ADAT1, SLC39A9, PHACTR2, MMS22L, POLR1B, PITX2, POP1, CACNA2D3, GTF2I,
REL, RPP14, MST1, BID, SLC20A2, SENP5, SACK1B, HENMT1, SIRT2, WWC2, PRSS50, OSBPL11, NSUN6, PEPD, NCBP2, BHLHE41, DOLK, EMID1, RPL36, COPB1, LATS2, EML3, GATD3B, FGF8, OSR2,
CFAP74, TGIF2, SRRT, RAB35, ZNF440, PDIA4, CMTM6, EIF6, PTH1R, USP8, MAP3K1, KATNA1, CD274, LUC7L2, C11orf24, PIGA, C6orf52, GLDN, NPB, POLH, LATS1, HAPLN4, ETV6, OPA1, ZNF691,
AHSA2P, HECTD2, SPOCD1, CNOT9, SGO2, NACC1, MICOS13, ALKBH8, TMED3, DSN1, SLC2A8, SLC26A2, ZFP36L2, AP1G2, COL12A1, STK17B, ZNF800, UTP18, PPIG, BIVM, PRMT6, FN3K, C12orf43, ROBO1, RDH10,
ALDH1A3, OLIG1, PLRG1, PCK2, SLC2A9, SWI5, PRRG4, KLHL24, CPNE8, FRMD6, FOXO3, WIPI2, GABRQ, AP1M1, OSCP1, GNB4, ZSWIM7, ICA1, SCAF8, PRR11, PTEN, DUSP10, ZNRD2, KIAA1958, AHCYL2,
SGSM1, DHDDS, SOAT1, EEF1AKMT3, EIF1AD, WDR91, NEUROG1, FKBP3, CAVIN3, TXNIP, POGLUT2, SLC10A7, KIF26A, POLR3H, TTLL5, ALG3, SLC16A10, RSPH14, DBNDD1, POLA1, GARIN5A, TGOLN2, DDX50, PPP1R3D, KLF16,
HID1, TIMELESS, KLHL27, HOXB3, AMPH, SMIM10L2A, RASSF7, EPS15, NR4A1, FBXL17, EIF4EBP2, CACNB4, ANKRD44, CYTH2, KDM6B, DDHD2, RBM22, DPF3, DAZL, C5orf22, TOP6BL, GRIP1, ATP13A4, ATP6V0A4, MORN1,
ZCCHC7, GINS4, RBFA, EPHA2, PLIN2, PSMC5, PPP1R8, TSC22D1, RNF185, PIK3AP1, SGMS1, PPP2CA, MET, RAB31, KIAA0586, EXOG, BLVRA, MAFK, RGS8, ARL4A, ZNF274, DNAJC28, CCDC34, BTBD9, RAB11FIP2,
NFIC, KIAA1191, ANKRD50, TFG, ANKS1B, RNF103, CPT1C, STAU2, DGKZ, TMEM120B, ZP3, UBE2D2, HMGA2, JCAD, IPO11, CTSO, MYBL2, SLC44A1, GAB3, STARD3, SSBP2, RPS6KA2, CDC14A, GSTM2, RASL11A,
FANK1, S1PR2, MTM1, MYL6B, CGGBP1, TSC22D3, URM1, CIMAP3, FBXL16, FBXO34, SRXN1, ALG6, SDR42E1, ZFP62, MRO, ZNF488, PPP1R14A, MTA3, MARK4, SETDB2, AP2S1, RABAC1, CNBD2, UBTD1, ANKRD40,
CDK5RAP3, INTS10, TWNK, CCDC39, PNCK, CC2D1B, IL5, MLF2, THUMPD2, CCNH, VAC14, VMA21, R3HCC1L, ARV1, ATP5PF, WWP1, C7orf57, DENR, EP300, C2orf72, KLK4, COX15, ZNF267, POFUT3, RNASEH2A,
RBMX2, NR5A2, LAPTM5, DNASE2, PLEKHH2, DAAM1, LPCAT2, MTHFS, TSPAN3, DENND4C, SNRPB2, DHX15, CARD14, CCDC181, CIRSR, PIGM, VHL, NAA30, ABCB8, ATAD2, EIF3A, MOCS2, UBXN4, LINS1, STAM,
TSEN54, KCNH6, OVOL2, HIP1, FOXJ3, RDM1, UNG, XRN2, DNAH11, LPXN, NAA40, RNF20, HOXC10, SUB1, COX20, BLCAP, WDR18, PPWD1, GADD45GIP1, CCDC62, TIAM2, C3orf62, PIP5K1B, MSC, ACP7,
REXO5, DUS1L, E2F6, PANK4, LRRC9, RIPOR1, UBN1, CHMP6, TYMS, KPNB1, CAPN10, CCNA1, ARHGEF3, ZNF565, FAM220A, DGAT2, PRPF3, ZNF222, TGFBR3L, ITFG2, ASCC3, SUMO2, PGAP1, LMBR1L, H2AC4,
SGTB, RUFY1, KDM1A, MCM4, GTF3C5, PRKAR1B, SLC38A4, SORCS1, ADRA2B, TTC31, OGA, NCOA4, LRRC23, RBKS, NIF3L1, UBE2G2, RAB5B, WDR55, SFPQ, NCR3LG1, MEGF6, FAM89B, FAM161A, TMEM167A, ZNF829,
VMA22, MTPAP, FBXL15, CUL4A, CCNG2, TGFBRAP1, TRIM35, HADHA, E2F2, MRPS10, SLC26A5, ADCY1, CHST15, PLXNA3, TNFRSF8, SCO2, SH3BGRL2, BICDL1, ERCC6L2, TMF1, SRC, EIF2A, LAMB1, MTMR4, ACRBP,
ATOSA, SELENOS, SLC27A1, DBN1, MAML2, HOXB2, ZNF726, SOX6, MRPL37, RNASEH2C, NSDHL, GPAT4, FBXL5, ATP6V1B2, ARHGAP44, TSTD2, IFT46, SACK1G, LMLN, C2orf68, ANKRD46, RANBP10, PSD2, ZFC3H1, OCEL1,
PARVA, IRF8, MBOAT1, CR1L, RGS9BP, WDR3, PGM2L1, TBC1D13, NUDT21, ZNF416, COX14, TSACC, ADAMTS6, FBXL12, PRELID3A, PINX1, HOPX, ACYP2, FMNL2, RB1, MTRFR, SOCS7, ZNF317, PRICKLE4, NOC3L,
PCGF1, SDR16C5, YPEL1, CAV1, MISO1, ORC5, DDX3X, GOSR2, FLII, CDIN1, KLHDC2, ATP2C1, RBM15B, MTCH1, POFUT4, DPP8, LRP6, AIFM1, FANCL, AARSD1, NOP58, FAM178B, LZIC, MLF1, VPS52,
RPL38, PLXNB2, TOR1B, METTL26, NRF1, NPHS1, LSM8, SLC24A1, HSF2BP, MAD2L1, EIF3F, KLHL20, TOM1L2, SCNM1, MVK, PCID2, DEF8, GLE1, MCAM, ANAPC11, IRF9, PEX14, TIGD2, SCYL1, FABP3,
EMD, ANK1, UPP2, RNF220, PIH1D2, ENAH, BCL2L13, NEK5, CDK5R1, HSH2D, DMAP1, CHGA, MCC, CTBS, CD81, CNOT6L, DNAAF6, EIPR1, IGFBP4, MRPL58, PPTC7, RGP1, RTCB, RHOBTB3, MSH2,
HEXB, XKRX, CHCHD3, FOXM1, ELOB, UBOX5, HMGB3, NSG1, DNAJC12, REEP3, RALB, LAMTOR1, ZNF467, PSEN2, EPHA3, TRPS1, PLCB3, SPATC1L, ARF6, SLC38A2, ZNF827, HYCC1, DALRD3, LAP3, ELL3,
FXR2, RCCD1, ZCCHC14, MT-ATP8, AIRIM, ATP11B, DGLUCY, ZNF470, PEX11G, CHD1, TEP1, CENPS, YPEL3, SUFU, PLEKHH1, CLCN5, DNMBP, MYL11, PIWIL3, JAG1, TCN2, ZNF324B, MAGEF1, ELOVL2, ILF3,
ATL1, NMI, MFSD8, TBL1XR1, AHSA1, PET117, HTD2, MIER2, ADAR, GNG12, BEX3, FHIP1B, PA2G4, VCF1, C2CD5, PRDM10, TEX10, PRDM9, H2BC14, CDC34, CFL2, HSPBAP1, WASL, CFAP73, NBN,
SLCO3A1, ZNF213, CCDC28B, TCIRG1, CNPPD1, GTF2A2, HOXB6, LIN37, SCYL3, MAL, KPNA7, LARP1B, TPMT, GPI, C1QTNF12, SPSB1, ZNF221, CDKL5, CCNB1IP1, STRADA, YWHAQ, ASPHD2, PPP1R12B, NR2F1, KIF13A,
FAM124A, OVOL1, GMNC, CYTH3, CLMP, KDM6A, THAP1, MBLAC2, TRAK2, CHTOP, LAMP3, ADCK1, JUP, MAST2, PEDS1, ENOX1, SLC2A10, ZNF687, FAHD1, AK6, MIER1, MECR, ARL2, PNRC1, SYNPO2,
SVOP, YWHAG, AFF2, CTNNA2, NUDT3, RADIL, E2F4, ANTXR1, DGKI, KMT2B, TTC6, POMGNT1, COBLL1, MEN1, SFTPC, MARCHF7, FSTL4, ARF1, DNTTIP1, DIAPH2, GRID1, ATP6AP2, ARHGEF7, TNFAIP1, SNAI1,
TBC1D7, TPR, KDM4D, ZNF227, SLIT1, PARP4, C1QL4, UBR2, MICU2, ZDHHC9, GPATCH3, UGDH, CRELD1, TMPO, ME1, RBAK, FIP1L1, NHSL1, CDKN2B, EIF4EBP1, RNMT, SREBF1, CERT1, ZNF214, DISP3,
RWDD4, PDE6B, STT3A, MYO5B, SPG7, SLC35B1, SPRYD3, MNAT1, PTBP2, TMEM91, ANKRD63, SHISA5, CORO1B, ZBTB14, CAB39L, GFRA3, GAB2, ZC3H6, DNTTIP2, ABHD1, CORIN, CHMP1A, RORC, ESPL1, H2BW2,
MECOM, AIMP1, PCSK7, ZHX1, CCNO, ACTR6, INPPL1, HCFC2, ATP2A2, PRSS42P, FXYD2, NKIRAS2, IL10RA, METTL25, PLXNB3, TBL1X, NAA35, CHCHD4, ERICH1, WDR76, RAG1, SEC11C, GPAM, ATP6V0E2, ASXL2,
AHI1, MRPL16, GTF3C6, CIAO2A, COX5B, ATP5F1E, FBXO33, GRN, GFER, ERFL, RABGAP1L, CYTH1, DNLZ, TXN2, IKZF5, PRTG, MTG2, SLK, FAM151B, ARL2-SNX15, SLC17A6, PALB2, CCDC121, ECPAS, AKAP1,
BICDL2, EED, MPDU1, ZNF230, ADPRS, ALAS1, BCL7B, TRNP1, PSMG1, ID3, KMT5C, ALOX5, LHX2, MAP2K2, GRK5, ATOSB, G2E3, TXNDC12, ZNF546, CTNNBL1, RNF112, BCAP31, SLC38A7, SMC1A, POLE2,
SLC26A8, KIF14, GPR12, RBM8A, KLHL8, CD99, AQP3, VANGL2, ESAM, SLC6A15, POU4F1, ATP13A2, CDC5L, YBX3, ZCWPW2, C19orf73, CPNE9, EMP1, UAP1L1, C11orf98, DPPA4, PPAT, CCT3, RAB3GAP1, TLE5,
TAF13, ANKRD10, RPRD1B, SLC22A4, SFXN2, CIAO1, POU3F2, PLCL2, PCLAF, SPSB4, KCNB2, CSGALNACT2, STAC, GEMIN5, TTC12, JOSD1, PRKCQ, DYM, KRI1, RNASE4, MAPDA, FBXO10, MISP3, ZAP70, SLITRK3,
SKOR1, IFT22, HS3ST2, PBK, DNAL4, GSTA4, VAMP7, DDX54, CTU1, LMF2, ARL15, MBNL3, KIFBP, SKAP2, KDELR3, RIPPLY2, RPL6, MRGBP, ERI2, NRIP1, PCBP4, ZDHHC1, NUP188, YIPF6, SMUG1,
MED24, CALB2, CSAD, LNPK, GRAMD1C, CA12, POTEH, RNF43, TMEM109, PIMREG, LOC730098, TRABD2B, LSS, HSPA9, TECPR1, NMT2, GNPDA1, SYCN, LPIN3, LIN7C, FLNB, SCAMP2, VWA5A, SSTR2, FOXF2,
SLC23A2, PDK1, ZNF264, FBXW11, GNG7, LSR, COQ9, KIF11, ELAVL1, DAZAP1, LGI3, SPCS1, PPP2R3C, HDAC11, COL13A1, PLPPR3, HTRA3, EXT1, VAT1, PMVK, THOC6, IER5L, NCOA7, FUS, ZNF234,
ANXA4, LRRC46, SLC2A11, MARCHF8, PIAS3, ARCN1, BABAM1, COPS9, ABRAXAS2, UQCC1, KARS1, ACADM, HACD2, SPATA20, ZNF326, MYCL, ITM2B, IFIH1, IFNAR2, TICAM1, ZNF30, NINL, PDK2, HSPB6, YRDC,
MELK, PRMT1, TCTN1, TCTN2, PPFIBP1, EID3, EIF4E1B, MLH1, ZNF625-ZNF20, ZNF526, EAF1, FICD, EFEMP1, SP7, C1QTNF6, ZNF343, NKX6-1, PIN4, ANKRD17, LYPD6, CPEB4, ARHGAP4, MTERF3, CARINH, CCNT1,
MRTO4, RRAD, ZNF300, BNIP1, OSTC, C1QTNF1, IFT122, RAB4B, KPNA4, NDRG4, MSH4, TNPO2, KLHDC3, CYB561D2, WNT11, TMEM205, MAMLD1, CACNA2D1, SNED1, DDOST, NAB1, TMEM273, CEACAM21, PPP3CB, ORAI2,
CADM4, NUB1, LRRC74B, USP21, DARS2, COPZ1, MCF2L, HOXC8, ADAM19, DOCK8, LIN7B, AKAP7, CCDC71L, CLPP, NUDT5, ECE2, PLA2G4F, PRORP, ALG1, BICD1, IER5, DHRS4L2, POLG2, SPAG1, SLC22A23,
TMPRSS11F, SYPL2, ADARB1, KIF15, PRR7, APBB2, RASA3, PEF1, VPS35L, NDUFB5, RAI14, H3C1, BORCS7, CYP1A1, ARK2C, CNR1, DCAF1, ICA1L, MTDH, TTLL7, ZNF606, MYO19, ZNF25, MAPK8, RAP1GAP,
DIS3L2, MLST8, NMD3, SLC25A35, TMEM59, TRAPPC8, HJURP, PATL1, TMEM39B, KMT2A, TCEANC, WDPCP, ARFGEF2, ANKRD13C-DT, PPP5D1P, NUDT22, INAFM1, LIMD1, QTGAL, ATXN1, VTN, ANKRD54, PXDC1, MED22, UQCC6,
CRBN, RESP18, EPB41L5, LDLR, TSPAN9, KLC1, PSD3, SYCE2, WNT9A, CBX3, SLC66A2, HEXIM1, MAT2A, VMA12, B3GAT1, CBFA2T3, SMARCA1, RUSC1, KCP, LHFPL2, SRCAP, VAMP8, IDNK, NRXN3, C10orf143,
TUBB2B, UBE3A, PBRM1, HIBCH, GABRA5, VPS72, SWSAP1, STK4, SRRM2, FAM204A, ABCC3, SLC2A4RG, IFI27L2, NDUFAB1, USP3, NECTIN3, EMC3, PVR, ZNF48, RAF1, SLC43A2, SMIM14, LRRC8E, GCN1, ZNF582,
PHOSPHO1, HIGD2A, JADE1, ATP5PD, ZNF783, KDR, GOLT1B, RAB5IF, ABCB10, GON4L, SLC36A4, MID1IP1, PIN1, FUBP3, TRBJ2-5, TMBIM1, LTBP3, ASB6, FCF1, TTC27, AOPEP, GTSE1, ADH5, ABCF2, NCOA3,
DRD3, INPP5D, ACSM1, RAD18, PIK3CB, CDK11A, MYH14, SDC2, STAT5A, FRMD4B, KRR1, FBXL2, PSMC3, CDK2AP2, TMEM268, DUSP5, LIG1, FAM76A, STAM2, NOD2, HOXB4, PTS, ATPAF1, SYF2, KYAT3,
IP6K1, MC4R, PRDM16, INO80E, ING5, RGS17, COL4A4, PRH1, SPIRE2, TMEM62, WDR74, SEC61A1, ZMYM4, KRABD3, NFATC1, XPOT, STX8, LAMC1, RBM4B, DENND3, PLD5, COPRS, SHB, RSF1, RCSD1,
DNAJC8, ATAD3C, HERC1, TSSC4, TSTD3P, TRAPPC2, FBXL6, ASPNAT, SEMA3C, MUC1, KDM2A, CEP250, PPP1R3E, FOXK2, FUCA2, PTGS2, DPY19L3, FKBP5, DNAH14, SH3TC1, GEMIN4, SMC6, CDCA4, CD248, SERTM1,
MAN1A1, EREG, ADAMTS3, FOSL1, SAXO2, TRPC3, PRKCH, UBE2I, LRRC47, APOM, FASN, SF3B3, DUSP3, RIBC1, R3HDM2, H2AC12, ALDH1L2, DDR1, ZNF587, HOXA7, RTF2, ZEB1, ANKHD1-EIF4EBP3, KIF6, TOB1,
PCSK6, SAMD14, ZNF77, RPA2, CFAP69, ACVR2B, ANO8, ZBED4, ATF7-NPFF, TIMM50, MKS1, ARHGAP21, ENOSF1, ISLR2, ACTR1A, PRSS56, CNPY2, ANKRD24, EEFSEC, CFAP276, SYT12, IRS4, CNTLN, RORA, PPP4R3A,
DYNLT2, DRGX, RNF4, PSRC1, ECI1, CSRP2, NHEJ1, CRIP1, UGT3A1, MAFF, ORAI1, YKT6, ERCC3, WNT10A, IDH3G, TBX20, CCDC106, ANGEL2, PACS2, NAA20, SPATS2, INVS, NCBP1, DNAAF3, ABT1,
TPRKB, MARK2, SH3GLB1, MOSPD2, UBE3C, MIGA1, TPCN1, CCDC127, PEG10, GGCX, ZNF57, NEK10, ZNF10, POLR3B, ABHD14A-ACY1, BUB3, WDR73, HSPE1, CCNQ, STON2, ACBD3, PAFAH1B1, EGLN2, NEK7, ZC3HC1,
ERCC1, KHDC4, SH3BP5, EFCAB14, LRMDA, CROCC, BAG3, SH2D2A, IPO5, VAT1L, CCNT2, HTR5A, PTGER3, CECR2, USP27X, MIPOL1, SLC22A15, TM9SF1, VARS2, HAVCR2, PUS3, MAN2A2, FAM24B, CEPT1, JUN,
SATB1, UBE2N, GFRA1, SCARB2, TTPA, ATF7IP2, ZNF165, MICALL2, SLC39A13, VPS28, EIF5, P4HB, REN, RPL19, RORB, NOP14, METTL15, UBL4A, RIC1, RPS9, MRPS16, TRMT61A, C19orf84, PGGT1B, SURF2,
HDAC10, ZNF843, KASH5, KRT18, RAI1, OVCA2, CACNA1C, HSPA4, OSCAR, GANC, FOXJ1, ESRRG, SCRN2, SRGAP1, CP, TTC17, SEH1L, NUP37, VGF, TP53I11, MICU3, FAM171B, NELFCD, SPECC1L, C2CD2L,
ZBED5, NDUFB11, PTPRN, ZNF365, FEM1A, GPN2, CCT8, PTPRN2, PML, C19orf12, CTF1, NPM3, CLSTN2, ERCC4, STUB1, HBD, CNOT2, DOCK9, SLC35B4, CAMKK2, YIF1A, DPY30, PTPN12, PYGM, FGD6,
TAC1, ZNF658, SLC17A7, SMARCE1, ULK4, EIF2B4, LPIN1, RAB27B, FOXO1, DAGLA, STIP1, CXXC5, ALKBH3, MLLT3, GNPTG, ULK1, ACBD5, PPIL6, PGAP2, OAZ2, STK36, TMEM217, IL10RB, HARS1, FAM120C,
ZDHHC7, ZIK1, KAT7, CEP131, TM7SF2, MUTYH, ERVK3-1, RRP36, RPS17, SCYL2, SH2B1, VEZF1, RSPH1, EN1, C11orf97, ZKSCAN8, PEX16, PALM2AKAP2, HAUS5, PIK3IP1, EEF1B2, AUH, CDK20, RBM38, IZUMO1,
GSX2, HTATIP2, CPLANE2, STOML2, NLGN2, LMAN1L, SLC7A5, CCDC83, HMGN4, TMEM63A, NCAPG2, SYK, CFAP119, CENPQ, EIF3E, RAD51AP2, USP28, RILPL1, TPM4, TCEAL1, CIMAP1D, P3H3, POLR1H, SPICE1, MT-ND4,
CPNE1, CLDN7, RAP2C, STX17, MSRA, SLC38A12, DBF4B, PKIA, FBXL7, ZNF236, DDRGK1, PPP1R13B, AASDH, C1orf159, PIP4P1, CITED1, BBS12, RTN1, PDHB, SKIC2, ELAPOR1, PTPRS, TNFRSF21, NUDT6, CPED1,
VAMP3, SPC25, SH2D7, SAC3D1, HSD11B1L, YIPF3, CCDC110, EPHA10, ARFGAP2, C1orf216, ERFE, POLR2E, LRIG3, CD63, FZD4, CDH22, TMEM259, MBOAT2, NAMPT, MOGAT1, RRAGA, PRR5, TMSB15A, ZNF536, PURA,
CHMP4B, KLHL5, ETS1, ZNF354B, GNGT1, PRPF40B, IRAK2, XRCC4, MTHFR, CCNP, COQ7, IL2RB, TMTC4, ABCC5, TMEM70, TTC29, ZNF692, GTPBP8, PANX1, DENND4A, MRPL34, ZNF404, BRME1, NPTN, PAN2,
ZNF654, FRY, CDC7, ACOT13, CCND3, MTRR, CLINT1, QSOX2, KIAA0825, RETREG1, ENTPD7, LETM1, DIP2C, IRF2BPL, NEK8, RELCH, CD300LG, PRSS12, HSPB1, ADD3, MFNG, RAB43, PUDP, HADHB, OSBPL1A,
EIF2S3, AMOTL2, SFT2D2, FYCO1, TRMT5, ARK2N, DHDH, PDGFC, KATNBL1, MICALL1, KIF3C, KIAA1586, RFK, IK, BTBD1, PPP1R42, LRRFIP1, METTL4, FAM193B, HLA-B, NBPF1, PRICKLE1, PRPS1, CLK3, CEP152,
ELK3, AAK1, SNX14, SET, ABCD1, DIMT1, ZBTB17, CSPG5, CDC42BPB, UBAP2, AP2B1, COL24A1, BCL9L, UQCC3, ZNF697, ATP7A, AP3B2, BARX2, NBEAL1, GPSM3, UQCRC1, SPATS2L, SSB, DPH2, RP1L1,
THAP2, GNA11, TRBV6-1, ANKS1A, STK10, DSCAML1, SMARCD3, AREG, SLC25A23, RPL27A, PELI3, NCR3, EPDR1, SNX32, FURIN, ARL8B, PIK3R1, CDC16, ENO2, B3GALT6, ARL6, PHF5A, CHAC2, NPRL3, GTF2H4,
PMEL, SDC1, CXCL3, DNAH12, HHIPL1, SLC16A13, TMEM64, PDZD4, STK33, USP2, SCRT1, AKIRIN2, ASB3, ABHD5, SLC49A4, TMEM38B, SIRT7, SLC25A17, RYK, SLC35B2, TUBA1A, TMEM179, RUSC2, ZNF655, GNMT,
APOL2, FAM53A, HHATL, UQCR10, JARID2, CPT1A, DAPK2, GPN3, LYRM1, P4HA2, RASA1, CYFIP1, PHLPP2, BRI3, MFSD12, TMEM86A, PIK3R5, CADPS, RNF182, GRINA, PKIB, TOLLIP, ZNF354A, MGP, MRPS23,
ZNF239, JPT2, LRRC71, NHERF2, EEF1AKMT4-ECE2, ATG4B, ARSK, SLC38A3, SPAG7, FAM234A, KRT80, HS3ST1, PIGU, ZNF285, MAP3K9, ODR4, NODAL, RPL39, CHML, TSHZ2, FGF18, NTNG2, MSANTD2, SYNJ2BP, NIT2,
PGF, ZWILCH, TARS2, FARP2, ELMOD3, PEBP4, DISP2, TMEM145, H2AC11, MANBA, PLPPR2, TARBP2, NF1, ALG8, PRMT8, CKAP4, TMEM102, GATA2, DBF4, FAM120AOS, GLMN, ABCA2, ADGRA1, SETD1B, DDX52,
LEPR, MTFMT, BHLHA15, MT-ATP6, COXFA4L3, PPM1B, GPR6, PHF1, STAT1, PPP2R3B, PDCD6, AAR2, MAF, HMGN5, MAEA, RAB21, NOB1, AP3M2, STT3B, RND3, ORC1, NSL1, PDF, SMAD9, NCLN,
TGM2, B3GALNT2, DDX11, PPP1R7, HES6, METTL2B, SQLE, KIAA1328, FMC1, PTGER4, VAX2, CRIPAK, NCK1, RHOBTB1, ILKAP, GIMAP8, TRMT2A, DACT1, EFEMP2, RNASEK-C17orf49, SLC25A12, HDAC1, YTHDF2, AKAP6, PEX10,
SEC24A, CD70, STK38L, TOP1, CABIN1, CELF5, CAND2, MEIOC, CENPF, PRKN, CLEC2D, RBBP9, TRMT10A, FAM78B, DLGAP3, PEX39, CST3, SEMA4C, NEMF, BMI1, NISCH, ZNF575, ZYX, SUN2, PHF7,
SUMF1, TMEM87A, NFAT5, ABCF1, IL17RD, INKA2, SSBP3, RALGAPB, NOD1, PPP2R5D, PPP1R16B, S100A1, LNPEP, C5orf63, RHOT2, ADGRE3, ZGPAT, TRIM39, MPHOSPH8, ZYG11B, DNASE1L1, ZBTB37, SLC39A3, IL6ST, C15orf61,
FBXO11, CTSC, COG2, SLC35F6, IKBKB, ST13, GPR157, ATP6V0E1, STAT6, H2BC3, LRPPRC, KRABD4, TLK2, EME2, AKAP5, TMUB1, ZFP82, QKI, SMC3, THRAP3, TVP23C, INTS2, GRHL2, MTSS2, PLK4,
PTPN14, AUP1, STMN1, ADK, SV2C, ARMC5, UPP1, NHS, PMS2, PBXIP1, SLC41A2, CGNL1, IGSF8, CRHR2, CCDC178, UBE2A, GSE1, ALKBH2, HDDC2, PBX4, ZNF749, STAU1, ZBTB39, OCC1, IER2,
PNRC2, CLDN5, FAS, PSMD14, NPNT, DEPDC1B, CDK6, MFHAS1, TRA2A, ZNF555, KPNA1, FSIP2, RAC3, FBXL19, TCAIM, ZNF284, SLC4A4, EID2B, ITGB1BP1, ZNF18, RIOK2, OSBPL10, SF3B2, LBX2, XTBD1,
NUS1, TREX1, PAOX, NDUFB2, UBE2S, HOXB9, PUM2, SLC24A3, SERTAD1, BRCA2, GLB1L, ARMH3, ZNF181, CST9, ANKDD1A, NOL9, CITED2, EXTL3, MCM8, ALG9, CNGA4, IMPDH2, THYN1, ATP8A1, MAOA,
RAB15, GYPB, ATIC, RHNO1, RBM41, SPIN1, LPIN2, SDHAF1, CSNK1G2, SMAGP, CHRNB1, RGL1, CERS6, RIGI, ACOT2, ATP13A1, CBARP, CDK5RAP1, TXNDC17, MROH1, RMC1, MALT1, MRI1, PAICS, WDFY3,
CCNB1, SEMA4B, SHISAL2B, SMG1, ZNF641, DGUOK, NRBP2, LDLRAD3, RELB, SLC25A14, RTL5, GPRC5A, VASH1, MIER3, SNX1, HOXA4, PPP1R12A, ZW10, HLCS, NLRP1, CDT1, FAM217B, SURF4, CCNC, GIPC2,
SLC30A1, PGAM5, ZNF397, C15orf62, RSPO2, GORASP1, MTRF1, ARHGAP6, PIGL, SLC39A7, CDCA2, NAPB, CAPN12, TRIB3, AGBL4, EI24, CCSER1, PHF20L1, MRPS33, TRIM17, GDF9, ZBTB38, RUNX1T1, ZNF256, ZBTB20,
EMG1, ARB2A, GNB2, DZANK1, PTCHD1, DGKE, RRN3, MYT1, RINT1, ARFIP2, ECH1, EFHC1, DCAF7, EXD3, APCDD1, BCR, NKRF, ARHGEF37, EXOC3, ST20, CD2BP2, GYG1, SPMAP2L, RPL4, ZBED8,
RPS28, NEDD8, H1-5, PYCR1, SPIDR, TENT2, FMN2, BMPR1A, STOM, ANK3, GGCT, KLC4, MLNR, RAD52, POGLUT1, WDR7, SCUBE3, ESCO2, MREG, ZNF75D, ZNF581, DLGAP5, ENTPD8, ATG101, ZNF273,
CYP46A1, CORO2A, MBD1, LAMA3, PSMD11, INSM1, ZFAND4, POC1B, ZMYM5, PLD3, LONRF3, DTX1, C5orf24, STYX, LETMD1, CEP72, CALD1, TSC22D2, SAR1A, MIEN1, MATK, NOC4L, RBM15, SHLD3, ZNF598,
SDCBP, FAM241B, CDH1, ECI2, UQCRQ, SMIM12, LHX6, ZNF775, PXK, RPL10A, HEXA, ACSF3, CDKL2, FAM20C, TMEM187, PLXNA4, MPPE1, TP53RK, ERP29, ZNF433, MDH1, HOXD11, ABTB3, AAMDC, ADGRA2,
DNAI4, ZFP2, NDRG3, EPAS1, LIMS1, CHAC1, ESD, TAL1, DDX41, MRPL40, FZD6, SUCLG2, FBLN2, TCERG1, CFAP96, TAMALIN, ZNF784, GJA3, ZNF92, SELENOI, STAG1, AMACR, AP4E1, HSD17B4, LRRC4B,
PCOLCE, ODC1, PRDX4, F3, MOAP1, BATF3, FBXO31, WDR47, MTHFSD, TOR1AIP2, RFC5, MTMR14, CFAP91, ARL14EP, PSMD2, PFDN4, PCSK1, HNRNPH2, PRDX6, FBXW7, LRRD1, RELL2, EPB41L3, PITHD1, TLE4,
MATCAP2, MAP1S, PDS5A, MRPS24, DPYSL5, CAMKMT, TEX30, LEF1, GAS7, CYB5A, SERPING1, ARL13B, PWWP2A, PIGF, CLVS1, TMEM43, TMEM18, CCDC107, MICOS10-NBL1, ST7L, SCAMP5, CEP164, ZFP64, IGF2, CLIC4,
TMEM106B, TANGO2, SAAL1, AGA, AKAIN1, SETX, MADD, SNRPD3, ENTPD6, RAB11FIP4, GET1, ADA, MAN1B1, RAP1GDS1, RELL1, NUFIP2, GOT2, FAM186A, PSMC4, MDM2, PRR16, VPS18, DENND6B, COMT, PLP2,
RGS2, ATP5MF-PTCD1, CEP55, CCDC30, RNF180, CNTRL, SF3A3, VPS37D, USB1, PNMT, SPCS2, HSD17B1, SPESP1, NOP10, ZMYND10, DDB2, ABHD8, LCOR, WDFY1, CBX1, TRPC4AP, SLC25A27, BRIX1, GON7, TCP1,
NMT1, RAVER2, ANKZF1, SELENOO, CD82, BRPF3, RPL37, BAIAP3, MRPS28, KLHDC9, HSPA1A, CELF3, DSTYK, LDHC, PRR12, BTF3L4, SLC25A22, GGT6, SSRP1, SCAMP3, MRPL50, ZNF281, MCM9, ABHD18, UBE2Q1,
HSPA1L, POLR3G, ADRM1, UBP1, LRRIQ3, NDUFC2, EIF3H, ZXDB, KMT5B, GNB1L, SPDYA, SLC22A5, PHLDB1, STARD10, KCND3, LEMD2, PUM1, USP42, RNF111, CCDC186, UBAP1, ALKBH5, IGLV1-51, UBFD1, RSU1,
CDC25A, H4C1, MMP25, ZNF799, H2AZ2, ARID1B, GET4, RASGRP3, ATP5F1A, AURKAIP1, TMCO4, CAV2, MAPK12, ARHGAP32, LONP2, ZNF737, COL27A1, UBQLN1, ACSM3, FOSB, USP51, SULT2B1, TEX9, GCC2, NEUROD4,
ZNF155, DDX17, RSBN1L, IQGAP2, TCF12, NT5DC3, DYRK3, NALCN, CDC42EP2, MAP4K1, SMCR8, ITPR2, SLC29A1, COX7A2, FSCN1, AP1M2, BMP6, FNDC4, PELP1, MGLL, DRAM2, CPEB2, PDZD2, DCLRE1C, RYBP,
MAPK8IP1, SLC25A29, BUD23, EPM2AIP1, XRCC1, BRAT1, EEF2, TCF19, TXLNA, ECHDC1, EOLA2, ZNF8, RBM7, BRK1, COQ6, CXorf38, SH2D3A, FGD4, ENO1, CETN3, HSP90AB1, UBR1, GAK, BCL11B, GATA3,
ZNF490, AGO1, TUBGCP5, GPATCH11, HIRA, DRG2, ACTL6A, RPS19, SBF2, ABCC4, OPTN, ZSWIM3, ZNF576, SH2D3C, IL18R1, SLC31A1, GFM1, PHTF1, DNM1, TMEM213, MMEL1, SYNGR1, SAMD10, SAMD8, ZNF511-PRAP1,
NSD1, PRR3, ATP5MF, ZBTB8A, CXCL8, UTP14A, RAC1, PRPF31, PLAAT3, DCAF8, SEC16B, DIPK2A, SEC61B, SDF2L1, INPP4B, NEUROD1, PDE3A, TTC4, SNRPG, INTS3, UTP20, CEACAM7, CFAP251, CD44, NCAPG,
METTL25B, PKNOX1, KGD4, DYNC2H1, HIPK3, SIAH1, MRPS30, AXIN2, FAN1, RCBTB1, MYO1H, NPHP1, LRRK2, MDM4, ISG15, ZNF394, BCCIP, VPS50, FAM3A, ELF1, RNF11, USP44, MED15, TMEM248, RCBTB2,
WDR26, PRIMPOL, SIAH2, DUSP28, TRIP13, GDF5, ZSCAN32, RNF216, NICOL1, PLD6, ZNF367, ULBP1, ELAVL2, TSFM, PALMD, NAA11, METTL2A, GRID2IP, AHCTF1, ANGPTL6, PNPO, ZC3H15, PPIA, KCNJ6, XKR4,
GDE1, CSRNP3, PROSER2, RAD54L, EVI5, HAMP, LETM2, CDC45, PDZRN4, APH1A, SLC8B1, GPR107, MASTL, DUSP1, C6orf120, ROCK2, PSMD6, MAP3K7CL, IRS1, PPCS, TRABD, HMOX1, HMGN2, TTF2, POLK,
MARCHF2, SLC4A2, BCL3, TMEM63C, UBL7, BRMS1, ALS2CL, DPM1, SERF2, CAPZB, DCAKD, SLC61A1, HMG20A, B4GALNT4, NHLRC3, RFNG, HMCN1, GPC3, PDCD1, TXN, SFTA3, SMIM15, ATXN7L3, INTS15, CPAP,
CHRNG, TSPEAR, ALDH1B1, RHBDF1, RB1CC1, MT-ND2, IFFO2, AGBL3, ZNF346, FNDC11, ULBP2, ANKRD9, ZBBX, MAP3K6, CCDC88B, TRAK1, ATP5F1D, GTPBP1, PPP1R21, SCG5, KCNN2, TIMM13, SKIL, TAF4B, PARD6B,
GPX2, RPS27, ELFN2, PCLO, FAR1, ARFIP1, RTN3, GMCL1, TBC1D10A, CTDSP1, CNOT6, POLR2B, ZFP14, TXNL4B, CASTOR3P, CIRBP, GMFG, TUBA1B, ZNF527, CDC42EP4, GAR1, RUNX2, BNIP3L, CHST8, LRATD2,
PLAC8, TOMM22, ADCY3, COPS3, CCDC74B, UNC5C, SLC25A30, ZNF860, RPRD2, HMGB1, IL17RB, PIAS2, NR2C1, SLC29A4, MAP7, ADO, C1orf174, PSMD8, PLEKHG2, KCNC1, EXOSC3, RBM4, MPHOSPH9, GPS2, MXI1,
SCRN3, KLHL7, MAP3K5, FANCI, HNRNPUL2-BSCL2, HERC4, UPK2, SYTL4, ZNF316, ACOT8, AEBP2, SIRAL2, NUDT11, TICAM2, PSME4, XKR8, ALG11, KCNT1, TENT5B, TECR, ATXN7L2, CFAP68, SCRN1, HMGA1, NAT16,
AGFG1, AZU1, TMEM232, MPZ, NUDT7, PKMYT1, USP46, ARID5B, KPTN, NR6A1, LAMB3, TUBD1, ZMYM1, ZNF585B, ONECUT2, RFWD3, FAM221B, ELOA, CLIC1, SRSF3, FKBP1A, SLC12A5, MCM3AP, TNFAIP2, RAPGEF2,
RTKN, PLK1, NCAM2, MRPL17, HNRNPC, STK17A, NCALD, KIF18A, ACVR1, CPNE2, ZNF26, DRC9, GAA, DERPC, DPH6, TAGLN2, DLD, GHR, TAF6L, DCTN5, RBFOX3, PFKFB4, ZNF772, ARL5A, CKAP2L,
SATB2, HTATSF1, AFF4, RFPL2, DUS4L, SERBP1, TMEM209, ALDH3A1, SRRM3, DUSP22, KCNQ2, ACTR3B, PTCD1, CCDC71, HSD11B2, TAS1R1, RPS6KA5, MRPS17, ATP6V1E2, KMT5A, GALNT5, PRRC1, TRIM59, ERAL1, FOXN2,
MORC2, FARS2, RPH3AL, CEP295, ARMC10, DAGLB, DNMT3A, SMU1, TLL1, FBXO38, API5, KCNN3, MVB12A, FAM168A, MPRIP, COL9A2, NUDT16, GARS1, PPFIA4, OSGEP, TAOK2, NMNAT1, DHRS2, TMEM127, LRRN4,
KIRREL2, QSER1, CNTN5, ATP9B, CHAD, RNF227, LIMD2, HOXD1, RXFP4, SLC9A1, BET1, CDS1, HMGCLL1, INTS4, CDPF1, DCTN4, GPR158, STEAP1, PSPC1, MLEC, C2CD3, CENPB, ZNF561, RPS20, TRIM16,
GTF3A, TNRC18, NCAPD2, FUT9, MRPL39, BMPER, NKAPL, ECHDC2, FRMD3, SPG11, TRAP1, RTL8C, STAT3, ZNF506, COL4A2, RARS2, TMEM134, ZNF776, SLC7A6, MATR3, ANXA1, CCDC13, DSG2, IGHV1-3, PTPRCAP,
SMPD4, LPCAT3, CYREN, ACER3, CEP83, SLC27A3, CALR, C1orf56, GPR176, PI4KA, DOCK1, CHST6, SAMM50, FAT1, DCAF12, GYS1, LHFPL5, SPAG16, EARS2, NKTR, MRPL55, SEC14L1, ZNF517, TANGO6, KIFC2

Transcription factor: AFF1 (ALF transcription elongation factor 1)
